# intermembrane lipid transfer

Organism: Macaca mulatta
Source: Gene Ontology annotations
Aspect: biological process
Evidence codes: IBA biological aspect of ancestor; IEA electronic annotation

The transport of lipids between membranes in which a lipid molecule is transported through an aqueous phase from the outer leaflet of a donor membrane to the outer leaflet of an acceptor membrane. This process does not require metabolic energy and can be either spontaneous or mediated by lipid transfer proteins (LTPs).

Genes annotated directly (4):
- PLEKHA8 (pleckstrin homology domain containing A8): involved in, IEA; IBA
- GLTP (glycolipid transfer protein): involved in, IEA; IBA
- BLTP3B (bridge-like lipid transfer protein family member 3B): involved in, IBA; IEA
- CPTP (ceramide-1-phosphate transfer protein): involved in, IBA; IEA

Genes annotated directly: involved in, IBA (5):
- BLTP3A (bridge-like lipid transfer protein family member 3A)
- CERT1 (ceramide transporter 1)
- VPS13A (vacuolar protein sorting 13 homolog A)
- VPS13C (vacuolar protein sorting 13 homolog C)
- VPS13D (vacuolar protein sorting 13 homolog D)

Genes annotated directly: involved in, IEA (19):
C2CD2L, CIDEA, CIDEB, CIDEC, ESYT1, MTTP, PDZD8, PHETA2, PITPNA, PITPNB, PITPNC1, PITPNM1, PITPNM2, PITPNM3, PLEKHA3, PLEKHJ1, PLTP, TIPE3, TTPA

Further genes annotated to more specific terms (6):
TRIAP1 OSBPL5 STARD7 PRELID3B VAT1 OSBPL8

Identifier: GO:0120009
Parent terms: is a lipid transport; is a membrane organization
Child terms with annotated genes: intermembrane phospholipid transfer (6); intermembrane sphingolipid transfer (1)
